Phenotype: adult enterocyte
Species: Drosophila melanogaster
Database: FlyBase phenotype annotations (phenotypic class, or the anatomical structure affected)
Description: Specialized epithelial cell of the adult gut. A large, polyploid, cuboidal or low-columnar epithelial cell with its nucleus in the middle and a mass of microvilli (brush border) on its apical surface. On its basal side, extensive infoldings of the plasma membrane form a labyrinth which fills the lower half of the cell. It is attached to adjacent enterocytes by smooth septate junctions.
Identifier: FBbt:00047147
Synonyms: adult EC
Parent terms: is a enterocyte; is a adult epithelial cell; part of adult gut
Child terms with annotated genes: adult midgut enterocyte (10)

Genes whose perturbation gives this phenotype (2):
- acs (arcus): acs<KO> (conditional) PMID:37636057
- kis (kismet): kis<10D26> (somatic clone) PMID:31112698

Further genes annotated to more specific terms (10):
Atg9, Sara, rumi, mir-bft, ecd, GATAe, Atg101, Diedel, Sox100B, PXo
